Gene list: hsa-miR-623
Species: Homo sapiens
Database: Harmonizome dataset TargetScan Predicted Conserved microRNA Targets
Description: microRNA 623. microRNAs (miRNAs) are short (20-24 nt) non-coding RNAs that are involved in post-transcriptional regulation of gene expression in multicellular organisms by affecting both the stability and translation of mRNAs. miRNAs are transcribed by RNA polymerase II as part of capped and polyadenylated primary transcripts (pri-miRNAs) that can be either protein-coding or non-coding. The primary transcript is cleaved by the Drosha ribonuclease III enzyme to produce an approximately 70-nt stem-loop precursor miRNA (pre-miRNA), which is further cleaved by the cytoplasmic Dicer ribonuclease to generate the mature miRNA and antisense miRNA star (miRNA*) products. The mature miRNA is incorporated into a RNA-induced silencing complex (RISC), which recognizes target mRNAs through imperfect base pairing with the miRNA and most commonly results in translational inhibition or destabilization of the target mRNA. The RefSeq represents the predicted microRNA stem-loop. [provided by RefSeq, Sep 2009] (NCBI Entrez Gene Database, 693208)
Link: http://www.targetscan.org/cgi-bin/targetscan/vert_70/targetscan.cgi?mirg=hsa-miR-623
Set type: microRNA
Association: target gene-microRNA associations predicted using conserved miRNA seed sequences
Measurement: association by computational motif search

Genes (359):
LIN9, RBM24, MCEMP1, SNX13, UBQLN1, XPNPEP3, GPBP1L1, NMT1, RNF157, IRF2BP2, NSF, SLC44A5, EIF1, CPEB1, VAPB, ATF6B, ARHGAP31, DLGAP5, TRIM31, HOXC9, KLF3, RNF169, CCDC117, MEIS2, GORAB,
PLCD4, ACSM2A, PI4KB, CERS6, DYNLL2, TAOK2, ROR2, FAM76A, OPRK1, HAND1, RAP1GAP2, CCDC3, DSTYK, PLEKHG7, HAS3, MVB12B, UNC5B, RANBP1, RNF144A, ST6GALNAC2, FOXN2, RETREG3, CEMIP, PRIMA1, CSRNP3,
WASL, MEF2C, CELSR3, DLAT, ECE1, ABAT, ARPC4-TTLL3, PRPF19, NCALD, BAHD1, CELF6, MAPK8IP2, POLD3, DGKG, NIPBL, PCMT1, C2orf69, NKD1, NAB1, VWA8, AP3M2, KPNA1, DNAJC13, PHOX2B, PDGFRB,
ELAVL2, GPR85, SMC6, FHIP1B, SAMD4A, VAX2, UBA6, GABRE, EPS8, IGFBP5, PIK3C2B, EFNB3, ZNF629, PPARGC1A, MGAT3, AP1S2, CAMK1, NRG3, FRAS1, NLGN1, MTMR12, TTYH1, NOVA1, SLC37A3, MTMR7,
ZNF423, EGFLAM, FRS2, ESRRG, ANKRD13C, LSAMP, SMIM13, FARP1, KMT5A, LFNG, TMOD3, EPHA7, TGFBR2, SEC61A2, RREB1, SEPTIN11, SAMD5, SLC16A6, RAB22A, ALPL, ZNF521, EPHA5, NCOA7, ATF2, SLC43A1,
AP2A2, RHOT1, IGF2R, RRM2, MFSD11, EZR, WWC3, PPP6R3, HOOK3, IL23A, SLC7A14, DNM2, CIAO1, DVL3, HYCC1, CHP1, PRPF40A, SHC1, RHOBTB3, BIRC6, DLG1, NXPH4, POU2F2, TPM3, XRN1,
BCL2, EPHB6, SDHAF1, SIX2, RAB40B, BMPR1A, MBNL1, TPPP, CACNG2, TCP11L1, RAI14, SKI, TCF12, ARCN1, LSM5, CALM1, STAT5B, JPH3, EIF4A1, SIGLEC1, ARHGEF33, ZNF282, ZMIZ1, CCND1, MUC21,
ST7, SORT1, CORO2A, SASS6, NABP1, HOXC10, ROBO1, DHH, CCND2, ILDR2, AAK1, SLA2, LMOD3, ZBTB7A, BDNF, TMEM26, RPS6KC1, APPL1, NFATC3, BARX2, PDE4A, NTRK2, HAPSTR1, FOXC1, MEIS1,
MYO1C, SLC12A2, MECP2, RAB33B, SMOC1, GABBR2, ARX, DIP2C, SLCO3A1, GCNT2, AK4, HGSNAT, JARID2, HLCS, WWTR1, GLIS3, INO80D, OTP, S1PR3, MON2, GAN, CRTC2, IPO5, SCML2, ABRAXAS2,
OGT, SFXN2, CCDC120, CNNM4, EFNB2, LRRC8D, YARS1, DNAAF9, TMEM178B, NTRK3, SUPT16H, CNP, NQO1, DCLK1, UGGT1, PPM1K, MAPRE2, RNF24, ARAP2, AKAP1, TTBK1, BRD4, SPRY3, HOXC8, NONO,
ELAVL3, TMEM64, JAK2, HMGA2, GPT2, LRP2, TFAP2A, GMEB1, ATG9A, NR3C1, RPS6KA3, GFRA1, TMEM181, OSR1, PRRT2, CRTAP, PPP3R1, AGPAT4, TMEM255A, RIN3, TFEC, MYO10, PRTG, SZRD1, MLXIP,
LRATD1, AP3M1, TPRG1L, IGF2BP3, ATG7, SLC39A11, ATP6V0A2, ANKRD13A, FBXL7, PTPN11, KRT80, MAFG, SH3PXD2A, M6PR, TAOK1, BCL7A, ATXN7L1, TET2, ZCCHC24, TFAP2B, ARK2C, NRP1, FRMD4A, FAM168B, TRA2B,
PPP1R9B, IRF6, TNFRSF8, ATP8B1, RB1CC1, HIF1AN, MAPK1, IKZF2, SOX11, NOS1AP, CAMK2B, NR3C2, SASH1, LPP, VAPA, SORBS1, YPEL2, SCNM1, TNFAIP8L2-SCNM1, DCLK3, SMARCA5, ACSL4, TNRC6B, GATAD2B, DNAJC18,
REPS2, GPR137C, TRPS1, CAMK2D, CREB1, SECISBP2L, CEP68, RUNX1T1, BCL11A, ANGPTL2, SRGAP3, TANC2, ELL2, DSEL, NFAT5, PCGF3, RBSN, NFIA, TRIQK, RNF41, FOXP2, ZFHX3, KCNA1, MTMR6, PTGR3,
RIMKLA, SH3TC2, ADARB2, SP1, DTX4, NXPE3, TET3, PALM2AKAP2, CACNA1C
